Organism: Homo sapiens
Source: miEAA, NPInter mature

microRNAs (8):
hsa-miR-186-3p, hsa-miR-7-2-3p, hsa-miR-665, hsa-miR-199b-5p, hsa-miR-199a-5p, hsa-miR-145-3p, hsa-miR-136-3p, hsa-miR-5195-3p

microRNA set: NONHSAG015554
